Organism: Gallus gallus
Source: miEAA, miRBase Chromosomes precursor

microRNAs (76):
- gga-mir-10585
- gga-mir-12237
- gga-mir-12238
- gga-mir-12239
- gga-mir-12240
- gga-mir-12241
- gga-mir-124a
- gga-mir-124c
- gga-mir-128-2
- gga-mir-133a-1
- gga-mir-138-1
- gga-mir-1457
- gga-mir-1467-1
- gga-mir-148a
- gga-mir-153
- gga-mir-1557
- gga-mir-1569
- gga-mir-1597
- gga-mir-1607
- gga-mir-1613
- gga-mir-1622
- gga-mir-1639
- gga-mir-1650
- gga-mir-1661
- gga-mir-1662
- gga-mir-1681
- gga-mir-1685
- gga-mir-1706
- gga-mir-1714
- gga-mir-1723
- gga-mir-1732-1
- gga-mir-1747
- gga-mir-1749
- gga-mir-1759
- gga-mir-1768
- gga-mir-1770
- gga-mir-1782
- gga-mir-1796
- gga-mir-1803
- gga-mir-1813-1
- gga-mir-1816
- gga-mir-187
- gga-mir-196-2
- gga-mir-1a-2
- gga-mir-26a
- gga-mir-30b
- gga-mir-30d
- gga-mir-32
- gga-mir-3524b
- gga-mir-460a
- gga-mir-466
- gga-mir-489
- gga-mir-6545
- gga-mir-6554
- gga-mir-6562
- gga-mir-6571
- gga-mir-6572
- gga-mir-6584
- gga-mir-6600
- gga-mir-6601
- gga-mir-6610
- gga-mir-6628
- gga-mir-6630
- gga-mir-6698
- gga-mir-6701
- gga-mir-6707
- gga-mir-6710
- gga-mir-6713
- gga-mir-7455
- gga-mir-7456
- gga-mir-7457
- gga-mir-7458-1
- gga-mir-7458-2
- gga-mir-7459
- gga-mir-7461
- gga-mir-757

microRNA set: Chromosome 2
